# establishment of T cell polarity

Organism: Sus scrofa
Source: Gene Ontology annotations
Aspect: biological process
Evidence codes: IEA electronic annotation

The directed orientation of T cell signaling molecules and associated membrane rafts towards a chemokine gradient or a contact point with antigen presenting cell.

Genes annotated directly (2):
- CCL19 (C-C motif chemokine ligand 19): involved in, IEA
- SCRIB (scribble planar cell polarity protein): involved in, IEA

Identifier: GO:0001768
Synonyms: establishment of T lymphocyte polarity; establishment of T-cell polarity; establishment of T-lymphocyte polarity; T cell polarization; T lymphocyte polarization; T-cell polarization
Parent terms: is a establishment of lymphocyte polarity; part of T cell activation
